Organism: Danio rerio
Source: Alliance of Genome Resources disease annotations
Evidence codes: IEA electronic annotation

Associated genes (1):
- card11 (caspase recruitment domain family, member 11): implicated via orthology, IEA based on CARD11 (Hsa)

Disease: immunodeficiency 11A
A severe combined immunodeficiency characterized by defective intracellular signaling in T and B cells, increased numbers of transitional B cells, hypogammaglobulinemia, decreased numbers of regulatory T cells and defects in T-cell function that has material basis in homozygous or compound heterozygous mutation in the CARD11 gene on chromosome 7p22.2.
Identifier: DOID:0111957
Synonyms: CARD11 deficiency; CARD11 Immunodeficiency; IMD11; IMD11A; immunodeficiency 11; SCID due to CARD11 deficiency
Parent terms: is a autosomal recessive disease; is a severe combined immunodeficiency
